Organism: Homo sapiens
Source: Gene Ontology annotations
Aspect: biological process
Evidence codes: IBA biological aspect of ancestor; IDA direct assay; IEA electronic annotation

Genes annotated directly (2):
- DHPS (deoxyhypusine synthase): involved in, IEA
- PAOX (polyamine oxidase): involved in, IDA PMID:16354669; IBA; IEA

GO term: spermidine catabolic process
The chemical reactions and pathways resulting in the breakdown of spermidine, N-(3-aminopropyl)-1,4-diaminobutane.
Identifier: GO:0046203
Synonyms: spermidine breakdown; spermidine catabolism; spermidine degradation
Parent terms: is a polyamine catabolic process; is a spermidine metabolic process
